# very long-chain fatty acid biosynthetic process

Organism: Dictyostelium discoideum
Source: Gene Ontology annotations
Aspect: biological process
Evidence codes: IBA biological aspect of ancestor; ISS sequence or structural similarity

The chemical reactions and pathways resulting in the formation of a very long-chain fatty acid. A very long-chain fatty acid has an aliphatic tail containing more than 22 carbons.

Genes annotated directly (1):
- gpsn2 (synaptic glycoprotein SC2-like protein): involved in, ISS; IBA

Genes annotated directly: involved in, IBA (9):
- DDB_G0278113 (hypothetical protein)
- DDB_G0277569 (GNS1/SUR4 family protein)
- DDB_G0271066 (hypothetical protein)
- DDB_G0270312 (GNS1/SUR4 family protein)
- DDB_G0278683 (hypothetical protein)
- DDB_G0272012 (GNS1/SUR4 family protein)
- eloA (GNS1/SUR4 family protein)
- sre1 (steroid isomerase)
- DDB_G0274669 (hypothetical protein)

Identifier: GO:0042761
Synonyms: very-long-chain fatty acid anabolism; very-long-chain fatty acid biosynthesis; very-long-chain fatty acid biosynthetic process; very-long-chain fatty acid formation; very-long-chain fatty acid synthesis
Parent terms: is a very long-chain fatty acid metabolic process; is a fatty acid biosynthetic process
